Gene set: calcium ion homeostasis
Species: Homo sapiens
Database: Harmonizome dataset GO Biological Process Annotations 2023
Description: Any process involved in the maintenance of an internal steady state of calcium ions within an organism or cell. (Gene Ontology, GO_0055074)
Link: http://amigo.geneontology.org/amigo/term/GO_0055074
Set type: biological process
Association: gene-biological process associations from curated gene annotations
Measurement: association by literature curation

Genes (103):
- ABCC6 (ATP binding cassette subfamily C member 6)
- ALPL (alkaline phosphatase, biomineralization associated)
- ANK2 (ankyrin 2)
- ATP13A1 (ATPase 13A1)
- ATP13A2 (ATPase cation transporting 13A2)
- ATP13A3 (ATPase 13A3)
- ATP13A4 (ATPase 13A4)
- ATP13A5 (ATPase 13A5)
- ATP1B1 (ATPase Na+/K+ transporting subunit beta 1)
- ATP2A1 (ATPase sarcoplasmic/endoplasmic reticulum Ca2+ transporting 1)
- ATP2A2 (ATPase sarcoplasmic/endoplasmic reticulum Ca2+ transporting 2)
- ATP2A3 (ATPase sarcoplasmic/endoplasmic reticulum Ca2+ transporting 3)
- ATP2B4 (ATPase plasma membrane Ca2+ transporting 4)
- ATP2C1 (ATPase secretory pathway Ca2+ transporting 1)
- ATP2C2 (ATPase secretory pathway Ca2+ transporting 2)
- ATP6V1B1 (ATPase H+ transporting V1 subunit B1)
- CALCB (calcitonin related polypeptide beta)
- CALR (calreticulin)
- CASQ2 (calsequestrin 2)
- CASR (calcium sensing receptor)
- CAV1 (caveolin 1)
- CCL1 (C-C motif chemokine ligand 1)
- CCL11 (C-C motif chemokine ligand 11)
- CCL13 (C-C motif chemokine ligand 13)
- CCL14 (C-C motif chemokine ligand 14)
- CCL15 (C-C motif chemokine ligand 15)
- CCL19 (C-C motif chemokine ligand 19)
- CCL23 (C-C motif chemokine ligand 23)
- CCL3 (C-C motif chemokine ligand 3)
- CCL5 (C-C motif chemokine ligand 5)
- CCL7 (C-C motif chemokine ligand 7)
- CCL8 (C-C motif chemokine ligand 8)
- CCR1 (C-C motif chemokine receptor 1)
- CCR2 (C-C motif chemokine receptor 2)
- CD40 (CD40 molecule)
- CDH5 (cadherin 5)
- CHERP (calcium homeostasis endoplasmic reticulum protein)
- CHRNA7 (cholinergic receptor nicotinic alpha 7 subunit)
- CIB2 (calcium and integrin binding family member 2)
- CIB3 (calcium and integrin binding family member 3)
- CSRP3 (cysteine and glycine rich protein 3)
- CTRC (chymotrypsin C)
- CXCL12 (C-X-C motif chemokine ligand 12)
- CYP27B1 (cytochrome P450 family 27 subfamily B member 1)
- DHRS7C (dehydrogenase/reductase 7C)
- DMPK (DM1 protein kinase)
- DRD3 (dopamine receptor D3)
- DRD4 (dopamine receptor D4)
- DRD5 (dopamine receptor D5)
- EDN1 (endothelin 1)
- EDN2 (endothelin 2)
- EDN3 (endothelin 3)
- EDNRA (endothelin receptor type A)
- ELANE (elastase, neutrophil expressed)
- FAM20A (FAM20A golgi associated secretory pathway pseudokinase)
- GCM2 (GCM transcription factor 2)
- GRIN1 (glutamate ionotropic receptor NMDA type subunit 1)
- HTR2A (5-hydroxytryptamine receptor 2A)
- HTR2B (5-hydroxytryptamine receptor 2B)
- HTR2C (5-hydroxytryptamine receptor 2C)
- ITPR3 (inositol 1,4,5-trisphosphate receptor type 3)
- JPH2 (junctophilin 2)
- NPTN (neuroplastin)
- PKHD1 (PKHD1 ciliary IPT domain containing fibrocystin/polyductin)
- PLN (phospholamban)
- PTH1R (parathyroid hormone 1 receptor)
- RGN (regucalcin)
- RMDN3 (regulator of microtubule dynamics 3)
- RYR2 (ryanodine receptor 2)
- S100A14 (S100 calcium binding protein A14)
- SELENON (selenoprotein N)
- SLC10A7 (solute carrier family 10 member 7)
- SLC24A1 (solute carrier family 24 member 1)
- SLC24A2 (solute carrier family 24 member 2)
- SLC24A3 (solute carrier family 24 member 3)
- SLC24A4 (solute carrier family 24 member 4)
- SLC24A5 (solute carrier family 24 member 5)
- SLC30A1 (solute carrier family 30 member 1)
- SLC8A1 (solute carrier family 8 member A1)
- SLC8A2 (solute carrier family 8 member A2)
- SLC8A3 (solute carrier family 8 member A3)
- SLC8B1 (solute carrier family 8 member B1)
- SNCA (synuclein alpha)
- SPPL2C (signal peptide peptidase like 2C)
- STC1 (stanniocalcin 1)
- STC2 (stanniocalcin 2)
- STIM1 (stromal interaction molecule 1)
- STIM2 (stromal interaction molecule 2)
- STOML2 (stomatin like 2)
- TMEM165 (transmembrane protein 165)
- TMEM203 (transmembrane protein 203)
- TMTC2 (transmembrane O-mannosyltransferase targeting cadherins 2)
- TNNI3 (troponin I3, cardiac type)
- TPCN2 (two pore segment channel 2)
- TPT1 (tumor protein, translationally-controlled 1)
- TRDN (triadin)
- TRPA1 (transient receptor potential cation channel subfamily A member 1)
- TRPV4 (transient receptor potential cation channel subfamily V member 4)
- TRPV5 (transient receptor potential cation channel subfamily V member 5)
- TRPV6 (transient receptor potential cation channel subfamily V member 6)
- VAPB (VAMP associated protein B and C)
- WFS1 (wolframin ER transmembrane glycoprotein)
- ZNHIT1 (zinc finger HIT-type containing 1)
